Organism: Drosophila melanogaster
Source: FlyBase phenotype annotations (phenotypic class, or the anatomical structure affected)

Genes whose perturbation gives this phenotype (21):
- vah: vah<1>
- prd (paired): prd<unspecified>
- wg (wingless): wg<l-17> PMID:8288125
- nanos (nanos): nanos<bcd.3UTR> (maternal effect) PMID:1423595
- ci (cubitus interruptus): ci<94> PMID:16595130
- dsh (dishevelled): dsh<3> PMID:8288125
- ftz (fushi tarazu): ftz<hs.PS> PMID:4079981; ftz<Δ151-209.αTub84B> PMID:14654217
- Scr (Sex combs reduced): Scr<hs.PG> (embryonic stage) PMID:8095481
- Ino80 (INO80 complex subunit): Ino80<Δ4> PMID:20545766
- fs(2)mel4 (female sterile (2) maternal effect lethal 4): fs(2)mel4<1> (maternal effect); fs(2)mel4<2> (maternal effect)
- Raf (Raf oncogene): Raf<LE78> (maternal effect, somatic clone) PMID:12050143
- rho (rhomboid): rho<unspecified> PMID:15084467
- tkv (thickveins): tkv<4> (maternal effect) PMID:8044837
- exu (exuperantia): exu<1>
- hth (homothorax): hth<C1> PMID:9346235; hth<5E04>
- Antp (Antennapedia): Antp<hs.PHTA> (heat sensitive) PMID:10359793; Antp<hs.PHTA> (embryonic stage); Antp<hs.PHTA> (embryonic stage, heat sensitive) PMID:9584119
- Abd-B (Abdominal B): Abd-B<r.hs> PMID:8105875; Abd-B<m.hs> PMID:8105875
- exd (extradenticle): exd<EM5> PMID:1976570
- ptc (patched): ptc<8> PMID:1653907; ptc<9> PMID:1653907
- hry (hairy): hry<unspecified>
- Sce (Sex combs extra): Sce<33M2> PMID:12963114

Phenotype: prothoracic ventral denticle belt
Any ventral denticle belt (FBbt:00005201) that is part of some prothoracic segment (FBbt:00000017).
Identifier: FBbt:00002745
Parent terms: is a ventral denticle belt; part of larval prothoracic segment
